# N-acylethanolamine metabolic process

Organism: Sus scrofa
Source: Gene Ontology annotations
Aspect: biological process
Evidence codes: IBA biological aspect of ancestor; IEA electronic annotation

The chemical reactions and pathways involving N-acylethanolamines. An N-acylethanolamine is an ethanolamine substituted at nitrogen by an acyl group.

Genes annotated directly (3):
- GDPD1 (glycerophosphodiester phosphodiesterase domain containing 1): involved in, IBA
- GDPD3 (glycerophosphodiester phosphodiesterase domain containing 3): involved in, IEA
- GDE1 (glycerophosphodiester phosphodiesterase 1): involved in, IBA

Identifier: GO:0070291
Synonyms: N-acylethanolamine metabolism; NAE metabolic process; NAE metabolism
Parent terms: is a primary alcohol metabolic process
